Organism: Homo sapiens
Source: Harmonizome dataset TISSUES Text-mining Tissue Protein Expression Evidence Scores
Set type: tissue
Association: protein-tissue associations from automated text-mining of biomedical literature
Measurement: association by text-mining

Genes (49):
ELMO3, GCG, GNAT3, PCSK1, LRATD2, GPBAR1, NSMCE2, EDA2R, EDAR, TAS2R38, TRIB1, NR1H4, IRS2, GLP2R, STC1, ITPR2, SLC27A4, GPR119, XCR1, INS, NDUFB9, MTSS1, DPP4, TAS1R3, UCP2,
PDX1, PAX4, MUC3A, CDX2, NPC1L1, NKX2-2, TCF7L2, PRDX1, PYY, FGFR2, CHRM3, CHGA, SREBF2, FAAH, GRP, ISL1, MUC2, FOXM1, CCR1, PAX6, GLS2, GAST, PAX2, PPARG

Set: intestinal cancer cell line
